Organism: Pseudomonas aeruginosa PAO1
Source: Gene Ontology annotations
Aspect: biological process
Evidence codes: IBA biological aspect of ancestor

Genes annotated directly: involved in, IBA (4):
- PA2938 (transporter)
- PA1507 (transporter)
- PA0166 (transporter)
- PA0352 (transporter)

GO term: xanthine transport
The directed movement of xanthine into, out of or within a cell, or between cells, by means of some agent such as a transporter or pore. Xanthine (2,6-dihydroxypurine) is a purine formed in the metabolic breakdown of guanine, but is not present in nucleic acids.
Identifier: GO:0042906
Synonyms: xanthine transmembrane transport
Parent terms: is a purine nucleobase transport
